Compound: NE-100
Species: Homo sapiens
Database: Probes & Drugs

Targets (8):
- SLC6A3 (solute carrier family 6 member 3): biochemical pActivity 5.44
- SIGMAR1 (sigma receptor chaperone 1): antagonist; biochemical pActivity 8.4; cellular pActivity 4.97
- HTR1A (5-hydroxytryptamine receptor 1A): biochemical pActivity 5.19
- ADRA1A (adrenoceptor alpha 1A): biochemical pActivity 4.97
- EBP (EBP cholestenol delta-isomerase): biochemical pActivity 7.82
- ADRA1B (adrenoceptor alpha 1B): biochemical pActivity 4.97
- ADRA1D (adrenoceptor alpha 1D): biochemical pActivity 4.97
- TMEM97 (transmembrane protein 97): biochemical pActivity 6.77
